Compounds and their targets, DGIdb
Organism: Homo sapiens
Each line gives the genes, then the name.

FGFR4 (inhibitor; GuideToPharmacology); FGF19 (CIViC) -> FISOGATINIB
FHIT (TTD); KHK (PharmGKB) -> FRUCTOSE
FKBP1A (TTD) -> SDZ-281-240
FKBP1A (TTD) -> RIMIDUCID
FKBP1A (TTD, TdgClinicalTrial) -> GPI-1485
FKBP1A (inhibitor; ChEMBL) -> OLOCROLIMUS
FKBP4 (inhibitor; GuideToPharmacology); FKBP5 (inhibitor; GuideToPharmacology) -> COMPOUND 19B [PMID: 37058391]
FKBP5 (inhibitor; GuideToPharmacology) -> SAFIT2
FKBP5 (inhibitor; GuideToPharmacology) -> SAFIT1
FKBP5 (inhibitor; GuideToPharmacology); FKBP1A (inhibitor; GuideToPharmacology); FKBP4 (inhibitor; GuideToPharmacology) -> SLF
FKBP8 (inhibitor; GuideToPharmacology) -> GPI-1046
FKBP8 (inhibitor; GuideToPharmacology) -> DM-CHX
FLI1 (OncoKB); ETS2 (TTD) -> TK216
FLNA (positive modulator; ChEMBL, TTD) -> SIMUFILAM
FLT1 (DTC) -> VEGFRECINE
FLT1 (GuideToPharmacology) -> VEGFB
FLT1 (TTD) -> OCV-101
FLT1 (TTD) -> LY3012212
FLT1 (TTD); KDR (TTD) -> OTSGC-A24
FLT1 (TdgClinicalTrial) -> AGN-211745
FLT1 (inhibitor; ChEMBL) -> ICRUCUMAB
FLT1 (inhibitor; ChEMBL); FLT4 (inhibitor; ChEMBL); KDR (inhibitor; ChEMBL) -> L-21649
FLT1 (inhibitor; ChEMBL, DTC); KDR (inhibitor; ChEMBL, DTC); FLT4 (inhibitor; ChEMBL, DTC) -> CEP-5214
FLT1 (inhibitor; ChEMBL, GuideToPharmacology); FLT4 (inhibitor; ChEMBL, GuideToPharmacology); KDR (inhibitor; ChEMBL, GuideToPharmacology, TTD) -> VEGF RECEPTOR TYROSINE KINASE INHIBITOR III
FLT1 (inhibitor; GuideToPharmacology); CDK1 (inhibitor; GuideToPharmacology); CDK2 (inhibitor; GuideToPharmacology) -> K-00546
FLT1 (inhibitor; GuideToPharmacology); KDR (inhibitor; GuideToPharmacology); EGFR (inhibitor; GuideToPharmacology) -> ZM-306416
FLT3 (CIViC) -> HEMATOPOIETIC CELL TRANSPLANTATION
FLT3 (CIViC) -> FLT3 INHIBITOR FF-10101 SUCCINATE
FLT3 (CIViC) -> FLT3 TYROSINE KINASE INHIBITOR TTT-3002
FLT3 (CIViC) -> FLT3/ABL/AURORA KINASE INHIBITOR KW-2449
FLT3 (CIViC) -> AGS324
FLT3 (CIViC) -> KW2449
FLT3 (CIViC) -> TYRPHOSTIN AG 1295
FLT3 (CIViC) -> K 252A
FLT3 (CIViC) -> AS602868
FLT3 (CIViC) -> TYRPHOSTIN AG 1296
FLT3 (CIViC) -> SU5614
FLT3 (CIViC) -> R406
FLT3 (CIViC); MYC (CIViC) -> JQ-1
FLT3 (GuideToPharmacology) -> FMS-RELATED TYROSINE KINASE 3 LIGAND
